# NADH pyrophosphatase activity

Organism: Escherichia coli K-12
Source: Gene Ontology annotations
Aspect: molecular function
Evidence codes: IBA biological aspect of ancestor; IDA direct assay; IEA electronic annotation

Catalysis of the reaction: NADH + H2O = AMP + NMNH + 2 H+.

Genes annotated directly (1):
- nudC (RNA decapping hydrolase): enables, IDA PMID:25533955; IDA PMID:7829480; IBA; IEA

Identifier: GO:0035529
Synonyms: NADH diphosphatase activity; NADH pyrophosphohydrolase activity
Parent terms: is a dinucleotide phosphatase activity
